# regulation of presynapse organization

Organism: Homo sapiens
Source: Harmonizome dataset GO Biological Process Annotations 2025
Set type: biological process
Association: gene-biological process associations from curated gene annotations
Measurement: association by literature curation

Genes (17):
- APP (amyloid beta precursor protein)
- EIF4G1 (eukaryotic translation initiation factor 4 gamma 1)
- GPC4 (glypican 4)
- IL1RAPL1 (interleukin 1 receptor accessory protein like 1)
- IL1RAPL2 (interleukin 1 receptor accessory protein like 2)
- LRFN4 (leucine rich repeat and fibronectin type III domain containing 4)
- LRFN5 (leucine rich repeat and fibronectin type III domain containing 5)
- LRRC4B (leucine rich repeat containing 4B)
- LRRTM3 (leucine rich repeat transmembrane neuronal 3)
- MDGA1 (MAM domain containing glycosylphosphatidylinositol anchor 1)
- SLITRK1 (SLIT and NTRK like family member 1)
- SLITRK2 (SLIT and NTRK like family member 2)
- SLITRK3 (SLIT and NTRK like family member 3)
- SNCA (synuclein alpha)
- VPS35 (VPS35 retromer complex component)
- WNT3A (Wnt family member 3A)
- WNT7A (Wnt family member 7A)

Link: http://amigo.geneontology.org/amigo/term/GO:0099174
